Organism: Rattus norvegicus
Source: Rat Genome Database disease ontology annotations
Evidence codes: IEP expression pattern; ISO sequence orthology

Genes annotated directly (10):
- Clcn1 (chloride voltage-gated channel 1): ISO from ClinVar PMID:10430417
- Epor (erythropoietin receptor): IEP PMID:22099204
- Mthfr (methylenetetrahydrofolate reductase): ISO from ClinVar PMID:25741868
- Irak1 (interleukin-1 receptor-associated kinase 1): ISO from ClinVar PMID:25741868
- Kdm5b (lysine demethylase 5B): ISO from ClinVar
- Alg8 (ALG8, alpha-1,3-glucosyltransferase): ISO from ClinVar PMID:23806237
- Ehmt1 (euchromatic histone lysine methyltransferase 1): ISO from ClinVar PMID:28492532
- Epo (erythropoietin): IEP PMID:22099204
- Oxt (oxytocin/neurophysin I prepropeptide): ISO from CTD PMID:2862618
- Nipbl (NIPBL, cohesin loading factor): ISO from ClinVar PMID:15318302

Disease: Fetal Distress
A nonreassuring fetal status (NRFS) indicating that the FETUS is compromised (American College of Obstetricians and Gynecologists 1988). It can be identified by sub-optimal values in FETAL HEART RATE; oxygenation of FETAL BLOOD; and other parameters.
Identifier: DOID:9000892
Synonyms: Nonreassuring Fetal Status
Parent terms: is a Signs and Symptoms
